# taurine metabolic process

Organism: Xenopus tropicalis
Source: Gene Ontology annotations
Aspect: biological process
Evidence codes: ISS sequence or structural similarity

The chemical reactions and pathways involving taurine (2-aminoethanesulfonic acid), a sulphur-containing amino acid derivative important in the metabolism of fats.

Genes annotated directly (1):
- pter (phosphotriesterase related): acts upstream of or within, ISS

Further genes annotated to more specific terms (3):
csad, fmo3, cdo1

Identifier: GO:0019530
Synonyms: taurine metabolism
Parent terms: is a alkanesulfonate metabolic process
Child terms with annotated genes: taurine biosynthetic process (3)
